Organism: Rattus norvegicus
Source: Gene Ontology annotations
Aspect: molecular function
Evidence codes: EXP inferred from experiment; IBA biological aspect of ancestor; IDA direct assay; IEA electronic annotation

Genes annotated directly (1):
- Ugt8 (UDP glycosyltransferase 8): enables, EXP PMID:7694285; IDA PMID:8713090; IEA; IBA

GO term: N-acylsphingosine galactosyltransferase activity
Catalysis of the reaction: N-acylsphing-4-enine + UDP-alpha-D-galactose = a beta-D-galactosyl-(1<->1')-N-acylsphing-4-enine + H+ + UDP.
Identifier: GO:0003851
Synonyms: 2-hydroxyacylsphingosine 1-beta-galactosyltransferase activity
Parent terms: is a UDP-galactosyltransferase activity
